PMC3766266-1476-4598-12-70-S2.xlsx-Versteeg NB-GNB down-Gene ID
Homo sapiens, Enrichr library Rummagene signatures

Study: PMC3766266
Set type: gene sets mined from supplementary tables of open-access papers
Resource: https://rummagene.com/

Labelled down (839):
AADAT ABHD18 ACVR2B ACYP1 ADD2 ADGRA3 ADNP ADSL AGAP1 AGPAT5 ALG10 ALG10B ALMS1 ANKRD46 ANLN ANP32A ANP32B ANP32CP APBA2 APEX1 APPBP2 AQR ARID2 ARID3B ARL6IP6
ASPM ASXL1 ASXL3 ATAD2 ATAD2B ATF7IP ATG4D ATP5MJ AURKA AURKB AUTS2 BCL7A BCOR BDP1 BEND3 BEND5 BID BIRC5 BORA BPTF BRCA1 BRD8 BRICD5 BRIP1 BRWD1
BTF3 BUB1 BUB1B BZW2 CACFD1 CADM1 CASP3 CAVIN4 CBFA2T2 CBR4 CBX1 CBX2 CBX3 CBX5 CCDC117 CCDC138 CCDC14 CCDC15 CCDC167 CCDC183 CCDC28B CCDC40 CCDC88A CCNA2 CCNB1
CCNB1IP1 CCNB2 CCND1 CCNE2 CCNJ CCNT2 CCT3 CD24 CDC20 CDC25A CDC25C CDC45 CDC6 CDC7 CDCA2 CDCA4 CDCA5 CDCA7 CDCA8 CDK13 CDK19 CDK3 CDK6 CDKN3 CENPA
CENPE CENPF CENPH CENPK CENPL CENPM CENPO CENPU CENPV CENPW CEP135 CEP170 CEP55 CEP68 CEP78 CEP95 CFDP1 CGAS CHD9 CHEK1 CHGA CHTOP CILK1 CIP2A CKAP2
CKAP2L CKS1B CKS2 CLHC1 CNOT6 CNOT7 CNTLN COA8 COIL CPAP CPSF6 CREB3L4 CRMP1 CRNKL1 CTBP2 CTPS2 CUL3 CXADR CXXC4 DAAM1 DBF4 DCAF7 DCLK2 DCLRE1B DCLRE1C
DCP1A DCX DDIAS DDX19B DDX46 DDX49 DDX50 DDX55 DDX56 DDX59 DEK DEPDC1 DEPDC1B DGCR8 DHFR DHFR2 DHX57 DIAPH3 DIS3L2 DLGAP4 DLGAP5 DNA2 DNAAF2 DNAJC9 DNASE1
DND1 DNMT3A DOK4 DONSON DPH5 DPH7 DSCC1 DSN1 DTL DTYMK DUSP12 DUT DVL2 DYNLT1 DYRK2 E2F2 E2F7 EDC3 EDRF1 EEF1G EEF2 EIF3E EIF3L EIF4A1 EIF4EBP1
ELF2 EME1 EML5 ENAH ENDOG EPC2 ESPL1 EXO1 EXO5 EXOSC8 EZH2 FAAP100 FAM117B FAM161A FAM161B FAM184A FAM221A FANCD2 FANCI FANCM FARP1 FASTKD2 FAT3 FBXO11 FBXO43
FBXO5 FBXW12 FBXW8 FCF1 FEN1 FIGNL1 FNBP1L FNDC5 FOXM1 FOXN3 FSD1 FUBP1 FUT9 G2E3 GABPB1 GABRB3 GART GATA2 GATA3 GDAP1L1 GEN1 GINS1 GINS2 GJC1 GKAP1
GLCCI1 GMNN GNAI3 GPC2 GPX7 GREB1 GTF2H3 GTSE1 H1-10 H2AC25 H2AZ1 H4C1 H4C11 H4C12 H4C13 H4C14 H4C15 H4C16 H4C2 H4C3 H4C4 H4C5 H4C6 H4C8 H4C9
HAUS1 HAUS6 HDAC2 HDGF HDHD5 HELLS HFM1 HIC2 HJURP HMGB1 HMGB2 HMGB3 HMGN1 HMMR HNRNPA0 HNRNPA1 HNRNPA1L2 HNRNPA1L3 HNRNPA3 HNRNPC HNRNPCL1 HNRNPCL2 HNRNPCL4 HNRNPDL HNRNPH3
HNRNPLL ICA1 IDH2 IGF2BP1 IGF2BP3 IGFBPL1 IGSF3 IL17RD IL7 ILF2 ILF3 INIP INSM1 INSM2 INTS6L IPO5 ISG20L2 ISL1 JARID2 JPT1 JRK KANSL1 KANSL2 KCNQ2 KCNT2
KCTD15 KDM5B KHDC4 KIAA1549 KIAA1549L KIDINS220 KIF11 KIF14 KIF15 KIF18A KIF18B KIF20A KIF20B KIF22 KIF23 KIF2C KIF4A KIF4B KIF5C KIFC1 KLF10 KLHL23 KLHL8 KMT5B KNL1
KNSTRN KNTC1 KRABD5 KRR1 LARP7 LBR LCOR LCORL LDAH LDLRAD3 LIG1 LIMK2 LIN28B LIN9 LINS1 LMNB1 LRP6 LRRTM2 LSM5 LSM7 LUC7L3 LYPLA1 MACROH2A2 MAD2L1 MAGOHB
MAML3 MAP4K4 MAPK8 MARCHF7 MARK3 MATR3 MBTD1 MCM10 MCM2 MCM3 MCM4 MCM5 MCM7 MCM8 MCMBP MED13 MED13L MED30 MEIS3 MEIS3P1 MEIS3P2 MELK METAP2 METTL3 MEX3A
MEX3B MGME1 MIS18A MKI67 MND1 MPHOSPH9 MPLKIP MSANTD2 MSANTD3-TMEFF1 MSH6 MTA1 MTERF4 MTF2 MXD3 MYBL2 MYL6B MYO19 MYT1 MZT2A MZT2B N4BP2 NAA16 NASP NCAPD2 NCAPG
NCAPG2 NCAPH NDC80 NEK2 NHLRC2 NKAIN1 NKIRAS2 NLN NOA1 NOL11 NOL4 NOP56 NOP58 NOS1AP NREP NRM NSD1 NSD2 NSUN6 NT5C3A NUDT1 NUF2 NUP107 NUP35 NUP54
NUP58 NUP85 NUSAP1 NVL OCIAD1 OIP5 ONECUT2 ORC6 OSGEPL1 OTUB2 PABPN1 PAFAH1B3 PAGR1 PAICS PAIP1 PAK5 PARD6G PARP6 PARPBP PBK PBRM1 PCDHA9 PCDHGA8 PCLAF PCNA
PDCD2L PDSS1 PHB2 PHC1 PHF21A PHF21B PHF6 PHIP PHOX2A PIMREG PKMYT1 PKNOX1 PLCXD1 PLK4 PM20D2 PNISR PNN POGZ POLE POLE2 POLG2 POLQ POLR1B POLR2D POU2F1
PPHLN1 PPM1D PPP1CC PPP1R14B PPP2R2A PPP2R5E PRC1 PRCD PRIM1 PRKRA PROX1 PRPF38B PRPF40A PRR11 PRR3 PSIP1 PSMC3IP PSRC1 PTCD3 PTMA PTTG1 PTTG2 PTTG3P PUM2 PURG
PWWP2A PXMP2 QSER1 RACGAP1 RACK1 RAD51 RAD51AP1 RAE1 RALGDS RASL11B RAVER2 RBBP6 RBM12B RBM15 RBM39 RBM4B RBM6 RBMX RECQL4 REV3L RFC3 RFC4 RFC5 RFWD3 RHNO1
RIF1 RMI1 RMI2 RNASEH2A RNF144A RP9 RPAIN RPL13 RPL18 RPL19 RPL22 RPL27 RPL28 RPL31 RPL35A RPL36 RPL37 RPL37A RPL37AP8 RPL4 RPL6 RPL7L1 RPLP0 RPLP0P6 RPS15A
RPS16 RPS19 RPS20 RPS21 RPS28 RPS3A RPS5 RPS7 RPS8 RRM1 RRM2 RSBN1 RSPRY1 RTKN2 RTTN RUNX1T1 SACK1D SAPCD2 SART3 SASS6 SBF2 SBK1 SCAF4 SCLT1 SEPHS1
SERBP1 SERTAD4 SESTD1 SETBP1 SETDB1 SFPQ SFXN1 SGF29 SGO2 SH2B2 SHD SHPRH SIAH1 SINHCAF SKA3 SKIDA1 SKP2 SLAIN1 SLC16A9 SLC25A29 SLC38A9 SLC4A8 SLC60A2 SLC6A2 SMAD4
SMARCAD1 SMARCC1 SMC2 SMC3 SMC4 SMN1 SMN2 SMPD3 SMURF2 SNAPC3 SNRNP200 SNRPA SNRPA1 SNRPE SNRPF SOX11 SOX12 SOX4 SP4 SPAG5 SPAG9 SPAST SPC24 SPC25 SPIN4
SRPK1 SRSF1 SRSF10 SRSF2 SRSF3 SRSF7 SSR2 ST7 STAG1 STIL STOX2 STRBP SUMO2 SUPT20H SUV39H2 SUZ12 TACC2 TACC3 TAF11 TAF5 TARBP2 TBC1D30 TCERG1 TCF12 TCF19
TDG TDRD3 TET1 THOC2 THUMPD2 TIA1 TIMELESS TK1 TLE4 TMEFF1 TMEM169 TMEM18 TMPO TNPO1 TOP2A TOP2B TOP3A TOPBP1 TOX3 TPX2 TRA2A TRA2B TRIM13 TRIM24 TRIM28
TRIM33 TRIM50 TRIM59 TRIP13 TRMT13 TRO TROAP TSEN54 TSPAN5 TTC8 TTI1 TTK TUG1 TUT4 TYMS U2AF1 UBA2 UBE2C UBE2I UBE2T UBE3A UBTD2 UBXN2A UCKL1 UHRF1
UHRF2 UIMC1 UNC79 UNK USP1 USP3 USP34 USP37 USP42 USP49 VASH2 VCPKMT VEZF1 VPS37D VRK1 WASF1 WDHD1 WDR20 WDR27 WRAP53 XPNPEP3 XPO1 XRCC2 XRCC5 XRN2
XXYLT1 YAE1 YBEY YBX1 YPEL1 YTHDC1 ZBED4 ZBED5 ZBTB26 ZBTB34 ZBTB35 ZBTB5 ZC3H14 ZC3H7B ZCCHC7 ZCCHC8 ZFP30 ZFP37 ZKSCAN2 ZKSCAN7 ZMYM2 ZNF107 ZNF117 ZNF124 ZNF136
ZNF180 ZNF207 ZNF208 ZNF248 ZNF250 ZNF260 ZNF266 ZNF281 ZNF286A ZNF286B ZNF292 ZNF3 ZNF324 ZNF324B ZNF334 ZNF346 ZNF354C ZNF367 ZNF420 ZNF445 ZNF486 ZNF490 ZNF493 ZNF506 ZNF518A
ZNF551 ZNF561 ZNF562 ZNF595 ZNF600 ZNF606 ZNF608 ZNF618 ZNF638 ZNF652 ZNF664 ZNF670 ZNF679 ZNF692 ZNF708 ZNF711 ZNF716 ZNF718 ZNF722 ZNF726 ZNF728 ZNF729 ZNF732 ZNF735 ZNF770
ZNF821 ZNF827 ZNF852 ZNF880 ZNF90 ZNF91 ZNF99 ZNRF3 ZSCAN12 ZSCAN2 ZSCAN25 ZSCAN29 ZWILCH ZWINT
